Organism: Candida tropicalis MYA-3404
Source: Gene Ontology annotations
Aspect: molecular function
Evidence codes: IEA electronic annotation

Genes annotated directly (1):
- CTRG_03852: enables, IEA

GO term: 1-(5-phosphoribosyl)-5-[(5-phosphoribosylamino)methylideneamino]imidazole-4-carboxamide isomerase activity
Catalysis of the reaction: 1-(5-phosphoribosyl)-5-[(5-phosphoribosylamino)methylideneamino]imidazole-4-carboxamide = 5-[(5-phospho-1-deoxy-D-ribulos-1-ylimino)methylamino]-1-(5-phospho-D-ribosyl)imidazole-4-carboxamide.
Identifier: GO:0003949
Parent terms: is a intramolecular oxidoreductase activity, interconverting aldoses and ketoses
